GO term: antennal morphogenesis
Species: Drosophila melanogaster
Database: Gene Ontology annotations
Description: The process in which the anatomical structures of the antenna are generated and organized.
Identifier: GO:0048800
Parent terms: is a post-embryonic animal morphogenesis; is a appendage morphogenesis; part of eye-antennal disc morphogenesis; part of antennal development
Child terms with annotated genes: elongation of arista core (2); antennal joint morphogenesis (1)
Aspect: biological process
Evidence codes: IMP mutant phenotype

Genes annotated directly (14):
- sha (shavenoid): involved in, IMP PMID:12070612
- sn (singed): involved in, IMP PMID:12070612
- ck (crinkled): involved in, IMP PMID:12070612
- f (forked): involved in, IMP PMID:12070612
- Poxn (Pox neuro): involved in, IMP PMID:11277402
- ato (atonal): involved in, IMP PMID:11934862
- Delta (delta): involved in, IMP PMID:11429287
- C15 (C15): involved in, IMP PMID:15733670
- al (aristaless): involved in, IMP PMID:12070612; IMP PMID:15733670
- hid (head involution defective): involved in, IMP PMID:15464574
- Diap1 (Death-associated inhibitor of apoptosis 1): involved in, IMP PMID:15464574
- ss (spineless): involved in, IMP PMID:11934862
- fry (furry): involved in, IMP PMID:12070612
- trc (tricornered): involved in, IMP PMID:12070612
